Organism: Saccharomyces cerevisiae S288C
Source: Gene Ontology annotations
Aspect: molecular function
Evidence codes: IDA direct assay; IEA electronic annotation

Genes annotated directly (2):
- NTG1 (bifunctional N-glycosylase/AP lyase NTG1): enables, IDA PMID:8855249
- OGG1 (8-oxoguanine glycosylase OGG1): enables, IDA PMID:8643552; IEA

GO term: oxidized purine nucleobase lesion DNA N-glycosylase activity
Catalysis of the removal of oxidized purine bases by cleaving the N-C1' glycosidic bond between the oxidized purine and the deoxyribose sugar. The reaction involves the formation of a covalent enzyme-substrate intermediate. Release of the enzyme and free base by a beta-elimination or a beta, gamma-elimination mechanism results in the cleavage of the DNA backbone 3' of the apurinic (AP) site.
Identifier: GO:0008534
Synonyms: oxidized purine base lesion DNA N-glycosylase activity
Parent terms: is a oxidized base lesion DNA N-glycosylase activity
Child terms with annotated genes: 8-oxo-7,8-dihydroguanine DNA N-glycosylase activity (1)
